GO term: attachment of mitotic spindle microtubules to kinetochore
Species: Caenorhabditis elegans
Database: Gene Ontology annotations
Description: The cellular process in which spindle microtubules become physically associated with the proteins making up the kinetochore complex in mitosis.
Identifier: GO:0051315
Synonyms: attachment of spindle microtubules to kinetochore involved in mitosis; attachment of spindle microtubules to kinetochore involved in mitotic sister chromatid segregation; attachment of spindle microtubules to mitotic chromosome
Parent terms: is a attachment of spindle microtubules to kinetochore; is a mitotic cell cycle process; part of mitotic metaphase chromosome alignment
Aspect: biological process
Evidence codes: IBA biological aspect of ancestor; IDA direct assay; IEA electronic annotation; IMP mutant phenotype; ISS sequence or structural similarity

Genes annotated directly (6):
- hcp-6 (Condensin-2 complex subunit hcp-6): involved in, IMP PMID:12080088
- him-10 (Kinetochore protein Nuf2 homolog): involved in, IBA
- knl-1 (Outer kinetochore KNL1 complex subunit knl-1): involved in, IDA PMID:22331849
- ndc-80 (Kinetochore protein ndc-80): involved in, IMP PMID:24231804; IEA; IBA
- rmd-1 (Regulator of microtubule dynamics protein 1): involved in, IMP PMID:18070910
- ska-1 (SKA complex subunit 1): involved in, ISS
